Relations of Homo sapiens DOCK10 in curated interaction databases, through Pathway Commons

DOCK10 interacts with ACSF2 (BioGRID) [PMID 31536960]; ARHGAP24 (BioGRID) [PMID 36168627]; CCDC102B (IntAct/BioGRID) [PMID 32296183]; CDC42 (BioGRID) [PMID 31871319]; CFTR (IntAct) [PMID 35156780]; CYLD (BioGRID) [PMID 27591049]; DOCK9 (IntAct/BioGRID) [PMID 28514442, 33961781]; EGFR (BioGRID) [PMID 28065597]; FDX2 (BioGRID) [PMID 31536960]; GSTO1 (BioGRID) [PMID 31536960]; HAL (IntAct/BioGRID) [PMID 28514442, 33961781]; LURAP1 (IntAct/BioGRID) [PMID 16189514]; MAGEA11 (IntAct/BioGRID) [PMID 25416956, 32296183]; MKI67 (IntAct/BioGRID) [PMID 26949251]; MYC (BioGRID) [PMID 29467282]; NHLRC2 (BioGRID) [PMID 30397336]; PRPF40A (IntAct) [PMID 32814053]; SH3GLB1 (IntAct) [PMID 32814053]; SUCLG1 (BioGRID) [PMID 31536960]; SUCLG2 (BioGRID) [PMID 31536960]; TRIM67 (BioGRID) [PMID 36215168]; VIM (IntAct/BioGRID) [PMID 30021884]; VIRMA (BioGRID) [PMID 29507755].